# establishment of epithelial cell apical/basal polarity

Organism: Homo sapiens
Source: Harmonizome dataset GO Biological Process Annotations 2023
Set type: biological process
Association: gene-biological process associations from curated gene annotations
Measurement: association by literature curation

The specification and formation of the apicobasal polarity of an epithelial cell. (Gene Ontology, GO_0045198)

Genes (11):
- CAMSAP3 (calmodulin regulated spectrin associated protein family member 3)
- CDC42 (cell division cycle 42)
- OPHN1 (oligophrenin 1)
- MYO9A (myosin IXA)
- SH3BP1 (SH3 domain binding protein 1)
- MSN (moesin)
- EZR (ezrin)
- RHOA (ras homolog family member A)
- NHERF1 (NHERF family PDZ scaffold protein 1)
- RAP2A (RAP2A, member of RAS oncogene family)
- SYNE4 (spectrin repeat containing nuclear envelope family member 4)

Link: http://amigo.geneontology.org/amigo/term/GO_0045198
